chloride ion homeostasis (GO:0055064)
Drosophila melanogaster, FlyEnrichr library GO Biological Process GeneRIF

Set type: genes linked to the term through PubMed papers that mention both

Genes (9):
- 192347
- Best1 (Bestrophin 1)
- fray (frayed)
- mir-bft (bereft)
- Ncc69 (sodium chloride cotransporter 69)
- Nha1 (Na[+]/H[+] hydrogen antiporter 1)
- Nha2 (Na[+]/H[+] hydrogen antiporter 2)
- pHCl-1 (pH-sensitive chloride channel 1)
- Wnk (Wnk kinase)
